Phenotype: Abnormal urine potassium concentration
Species: Homo sapiens
Database: Human Phenotype Ontology gene annotations
Description: An abnormal concentration of potassium(1+) in the urine.
Identifier: HP:0012598
Synonyms: Abnormal urine K concentration
Parent terms: is a Abnormal urinary electrolyte concentration
Child terms with annotated genes: Renal potassium wasting (6); Increased urinary potassium (9); Decreased urinary potassium (6)

Genes with this phenotype in their diseases (2):
- CTNS (cystinosin, lysosomal cystine transporter): Juvenile nephropathic cystinosis (ORPHA:411634, occasional)
- CYP11A1 (cytochrome P450 family 11 subfamily A member 1): Inherited isolated adrenal insufficiency due to partial CYP11A1 deficiency (ORPHA:289548, very frequent); 46,XY difference of sex development-adrenal insufficiency due to CYP11A1 deficiency (ORPHA:168558, very frequent)

Further genes annotated to more specific terms (16):
KCNJ1, SLC12A3, SERPINA6, ATP1A1, KCNJ10, EHHADH, GATM, NDUFAF6, CLCNKA, CLCNKB, GABRA3, KCNJ18, CACNA1S, BSND, SLC34A1, SLC12A1
